SAMD7
Homo sapiens, miEAA, miRTarBase mature

microRNAs (13):
- hsa-miR-1236-3p
- hsa-miR-6758-3p
- hsa-miR-515-5p
- hsa-miR-4753-3p
- hsa-miR-942-5p
- hsa-miR-519e-5p
- hsa-miR-4768-5p
- hsa-miR-6833-3p
- hsa-miR-136-5p
- hsa-miR-6515-3p
- hsa-miR-6809-3p
- hsa-miR-770-5p
- hsa-miR-4712-5p
